# GO0002040 sprouting angiogenesis

Organism: Mus musculus
Source: miEAA, miRWalk GO mature

microRNAs (19):
mmu-let-7b-5p, mmu-miR-124-3p, mmu-miR-133a-3p, mmu-miR-146a-5p, mmu-miR-15a-5p, mmu-miR-181a-5p, mmu-miR-19b-3p, mmu-miR-1a-3p, mmu-miR-200a-3p, mmu-miR-200b-3p, mmu-miR-200c-3p, mmu-miR-26a-5p, mmu-miR-26b-5p, mmu-miR-301b-3p, mmu-miR-340-5p, mmu-miR-34a-5p, mmu-miR-429-3p, mmu-miR-7b-5p, mmu-miR-9-5p
